# fibroblast, blood vasculature

Organism: Homo sapiens
Source: Human Reference Atlas ASCT+B tables
Organ: blood vasculature
References: PMID:12169487; PMID:32119400; Jain D, Chakraborty K, Shivanaikar S. Gingival Micro Circulation: Nature of Vasculature. RGUHS Journal of Dental Sciences. 2023. 15(2):1-8. doi: 10.26463/rjds.15_2_21.; https://doi.org/10.26463/rjds.15_2_21; https://doi.org/10.3171/jns.1978.49.2.0204

Gene markers (2):
AIFM2, DDR2

Located in: aorta; ascending aorta; aortic arch; brachiocephalic artery; right common carotid artery; right subclavian artery; common carotid artery; external carotid artery; ascending pharyngeal artery; inferior tympanic artery; neuromeningeal trunk; hypoglossal branch of ascending pharyngeal artery
